# GOBP_CD4_POSITIVE_CD25_POSITIVE_ALPHA_BETA_REGULATORY_T_CELL_DIFFERENTIATION

Organism: Homo sapiens
Source: MSigDB 2026.2.Hs, GO biological process

CD4-positive, CD25-positive, alpha-beta regulatory T cell differentiation

Members (6):
HLA-DRA, TOX, HLA-DRB1, KCNK18, FOXP3, KLHL25

Exact source: GO:0002361
